IL33
Homo sapiens, miEAA, NPInter mature

microRNAs (13):
hsa-miR-1226-3p, hsa-miR-2053, hsa-miR-223-3p, hsa-miR-3126-3p, hsa-miR-3129-5p, hsa-miR-3176, hsa-miR-380-3p, hsa-miR-516b-3p, hsa-miR-518c-3p, hsa-miR-590-3p, hsa-miR-645, hsa-miR-760, hsa-miR-935
